Organism: Arabidopsis thaliana
Source: Gene Ontology annotations
Aspect: cellular component
Further genes annotated only to more specific terms: 793
Evidence codes: EXP inferred from experiment; IDA direct assay; IEA electronic annotation; TAS traceable author statement

Genes annotated directly (29):
- ASE1 (GLN phosphoribosyl pyrophosphate amidotransferase 1): located in, IDA PMID:15266056
- CLPB3 (casein lytic proteinase B3): located in, IDA PMID:14593120
- MDH (malate dehydrogenase): located in, IDA PMID:24198233
- AT3G29240 (PPR containing protein (DUF179)): located in, IDA PMID:35065075
- HSP93-III (Clp ATPase): located in, IDA PMID:14593120
- AT1G42430 (inactive purple acid phosphatase-like protein): located in, EXP PMID:34367195; IEA
- CLPP5 (nuclear encoded CLP protease 5): located in, IDA PMID:14593120
- CLPP6 (CLP protease proteolytic subunit 6): located in, IDA PMID:14593120
- CLPR1 (CLP protease proteolytic subunit 1): located in, IDA PMID:14593120
- PPX1 (protein phosphatase X 1): located in, IEA
- AT1G33780 (electron transporter, putative (DUF179)): located in, IDA PMID:35065075
- cpHsc70-2 (chloroplast heat shock protein 70-2): located in, TAS PMID:11402207; IDA PMID:18192441; IEA
- NCLPP7 (nuclear-encoded CLP protease P7): located in, IDA PMID:14593120
- AT5G52960 (tRNA dimethylallyltransferase): located in, IDA PMID:35065075
- CLPP4 (CLP protease P4): located in, IDA PMID:14593120
- SIR (sulfite reductase): located in, IEA
- CLPC1 (CLPC homologue 1): located in, IDA PMID:14593120
- PSB29 (photosystem II reaction center PSB29 protein): located in, IDA PMID:16582010
- AT1G09130 (ATP-dependent caseinolytic (Clp) protease/crotonase family protein): located in, IDA PMID:14593120
- FTSZ2-2 (Tubulin/FtsZ family protein): located in, IDA PMID:21439281
- AT4G12060 (Double Clp-N motif protein): located in, IDA PMID:14593120
- clpP (ATP-dependent Clp protease proteolytic subunit): located in, IDA PMID:14593120
- CFM2 (CRM family member 2): located in, IDA PMID:18065687
- ASE2 (GLN phosphoribosyl pyrophosphate amidotransferase 2): located in, IDA PMID:15266056
- AT4G25370 (Double Clp-N motif protein): located in, IDA PMID:14593120
- cpHsc70-1 (chloroplast heat shock protein 70-1): located in, TAS PMID:11402207; IEA
- PPX2 (protein phosphatase X 2): located in, IEA
- CLPR4 (CLP protease R subunit 4): located in, IDA PMID:14593120
- CLPP3 (CLP protease proteolytic subunit 3): located in, IDA PMID:14593120

GO term: plastid stroma
The proteinaceous ground substance of plastids.
Identifier: GO:0009532
Parent terms: is a cellular anatomical structure; part of plastid
Child terms with annotated genes: plastid ribosome (12); chloroplast stroma (813); chromoplast stroma (1); plastid nucleoid (63)
